# Ovarian Failure

Organism: Homo sapiens
Source: Enrichr library GeDiPNet 2023
Set type: genes associated with a disease
Resource: http://gedipnet.bicnirrh.res.in/

Genes (33):
NOBOX, MSH5, CYP2C19, EIF4ENIF1, NANOS3, ADAMTS19, DIAPH2, NFE2L2, SOHLH2, HFM1, SYCE1, SOHLH1, SGO2, POU5F1, POF1B, PGRMC1, PSMC3IP, GDF9, ERCC6, NOG, MCM8, NR5A1, STAG3, LHCGR, INHA,
BMP15, FIGLA, WT1, FOXL2, FSHR, DMC1, XPNPEP2, FMR1
